# regulation of eye photoreceptor cell development

Organism: Mus musculus
Source: Gene Ontology annotations
Aspect: biological process
Evidence codes: IDA direct assay

Any process that modulates the frequency, rate or extent of eye photoreceptor development.

Genes annotated directly (1):
- Rab37 (RAB37, member RAS oncogene family): involved in, IDA PMID:38536817

Identifier: GO:0042478
Synonyms: regulation of eye photoreceptor development
Parent terms: is a regulation of photoreceptor cell differentiation; is a regulation of cell development
Regulates: regulates eye photoreceptor cell development
